Organism: Danio rerio
Source: Gene Ontology annotations
Aspect: biological process
Evidence codes: IBA biological aspect of ancestor; IEA electronic annotation; ISS sequence or structural similarity

Genes annotated directly (4):
- hormad1 (HORMA domain containing 1): involved in, ISS
- iho1 (interactor of HORMAD1 1): involved in, IEA
- mei4 (meiosis-specific, MEI4 homolog (S. cerevisiae)): involved in, IEA; ISS; IBA
- mre11a (MRE11 homolog A, double strand break repair nuclease): involved in, IBA

GO term: meiotic DNA double-strand break formation
The cell cycle process in which double-strand breaks are generated at defined hotspots throughout the genome during meiosis I. This results in the initiation of meiotic recombination.
Identifier: GO:0042138
Parent terms: is a DNA metabolic process; is a meiosis I cell cycle process
